# ASCL2 (achaete-scute family bHLH transcription factor 2)

Organism: Homo sapiens
Source: ChEA3 tissue library, lymphatic
Content: genes co-expressed with the factor in samples of this tissue

Co-expressed genes (300):
IL4, RPS19, SOSTDC1, RP11-744D14.1, RP11-392C20.1, AC108039.1, RPL7P54, UBE2HP1, RP11-42O15.2, YWHAQP7, AC009502.1, AIMP1P1, C1DP2, TARDBPP1, RPL34, HSPD1P3, AL928654.7, NIFKP6, SNX6P1, GOLGA6L1, RP5-837J1.1, ZFAND6P1, RIOK3P1, RP1-102G20.2, NANOGP10,
CNOT6LP1, PCMTD1P2, VPS35P1, RP11-777B9.4, SERBP1P3, VDAC1P2, PCDHGA10, APOOL, IGBP1P5, AC005795.1, PVALB, RP11-265D20.1, RPSAP23, HMGB1P12, THAP12P2, IGBP1P3, ARMC10, ATG10, AC004019.10, GS1-393G12.13, RPS28, RP11-1099M24.7, RP11-574M7.2, RP11-512F24.1, RP13-210D15.1,
PPP1R2P5, AGPS-DT, FRG1GP, SEPTIN7P5, CARM1LP, RPL41, MTND5P10, KRT8P5, UBBP3, RAD9A, SERBP1P6, AC006026.9, FAR1P1, CHCHD3P3, RP11-163E9.1, RP11-153I24.5, UBE2Q2P10, HSPD1P1, RP11-820K3.2, RP1-182O16.1, PSMC1P8, ASS1P6, UBXN11, NACA4P, NPM1P8,
ZNF90, OR1X1P, PTMAP2, BMI1P1, LIN28A, SERF2, DDTL, GFRAL, CTD-2550O8.5, ZNF90P2, BFSP2, AC005363.9, FAM110D, RPL15, B3GNT6, RPL35, DNAJC17, RPL21P135, RP11-331G2.6, COPS7B, ENSAP1, PRR13P5, RPL36, MTND1P30, PET100,
CTD-2014N11.1, TCEA1P3, AC019109.1, IGHVII-30-43, RP11-344H11.5, BSND, RP11-208P4.1, ACTG1P9, TMA7, PRR13P4, DSE, RP11-691N7.6, ATP5MG, FSCN3, DEGS2, RPL11, RPS3AP35, RP1-3E10.2, SMDT1, RPS15AP25, CTC-260F20.3, DCAF13P2, ATP5F1E, BLOC1S4, RPLP0P11,
LRRFIP1P1, TMEM161BP1, ATP5MJ, HMGB1P21, RP11-147K6.2, BLOC1S1, RP3-340H11.2, RPS29, XXBAC-BCX105G6.12, RPL27A, MTND2P12, TMCO5B, RPL36AL, RP11-429H5.1, HNRNPL, DPPA3P2, RBM22P2, AP001342.1, BRD7P5, RGS10, CCDC122, HSPD1P8, HSP90AB6P, RP11-310N16.1, AC138645.2,
HMGN1P28, POLR2J, COX17, RP6-204F4.2, SEPTIN7P7, RP11-542E6.3, FAU, UBE2D2, AC092638.2, RP3-476K8.4, RPL21P75, LSM7, LIMD2, RPL35A, COMMD6, AC073065.3, RPS14, MTCO2P33, RPLP1P11, RP5-1158E12.2, MTATP6P14, RP4-775C13.1, RP11-49K24.6, CDK11B, TERB1,
CUBNP2, RPS23, VAMP2, MGC2752, ZNF428, MPIG6B, SNRPF, SDAD1P2, RP11-123M21.2, C2orf68, RP9, SETP1, BTF3, BORCS8-MEF2B, ORC6, UBE2B, RPL32P1, HNRNPCP10, TMEM134, TRIM16L, RPL36A-HNRNPH2, RP11-51C14.1, CD3D, RPL21P40, HNRNPA1P46,
AC010886.2, PIN4, RP11-334L9.1, AC012454.4, FAM133DP, KGD4, RPS27, ZNG1B, H3-5, RP11-641A6.5, CDV3P1, CIR1P1, GZMH, RP11-566K19.12, RP11-241J12.3, RP11-809N15.3, UBA52, AC004967.7, TTC16, IFT20, ENTR1P2, RP11-666O2.5, RP3-339A18.3, RGS13, FRG2,
NDUFA3, RPL36A, RP11-434D2.9, HMGB1P39, FGFBP2, HNRNPKP3, NEUROD1, OPHN1, POLD4, RP4-583P15.15, C8orf44, EIF3F, POU5F1B, TSLIG1, MTND4P30, SYF2, GZMM, TSLIG3C, ISG20, RPL10P1, UGT2B29P, TRMT112, ZPBP, IAPP, YBEY,
RPL39L, SLIRP, CHST5, PTCD1, BOLA2, RPA3, PMCHL1, RPL17P51, RP11-73B8.2, C2orf80, SRRM4, RPL21P66, TBCA, GDPGP1, MICOS10, LSM8, GADD45GIP1, PTRHD1, RP13-93L13.2, MRPS33, VPS26AP1, CADM1, RP11-543E8.2, ARF6, TRAV6,
LDHBP1, CFAP107, DYNLT2, AL354828.1, BCL7A, TCEA1P2, ACSL6, RPS23P7, CIRBP, TRBV7-6, AP000619.6, SIRT7, CTC-444N24.9, RP11-383G6.4, RPS21, RP3-510O8.3, RTF1, TTC19, RPS2P45, RPL10, RP11-270M14.1, ANAPC16, GZMK, STK17A, BEND2
